Organism: Rattus norvegicus
Source: Gene Ontology annotations
Aspect: biological process
Evidence codes: IMP mutant phenotype

Genes annotated directly (1):
- Itga4 (integrin subunit alpha 4): involved in, IMP PMID:20124479

GO term: clathrin-dependent extracellular exosome endocytosis
The clathrin-mediated endocytosis of an extracellular exosome.
Identifier: GO:1990771
Synonyms: clathrin-mediated extracellular exosome endocytosis; exosome related
Parent terms: is a establishment of vesicle localization; is a clathrin-dependent endocytosis
